Regulon: AT5G59990 binding targets
Species: Arabidopsis thaliana
Database: Plant Cistrome DAP-seq (O'Malley et al. 2016)
Family: C2C2COlike
Product: CCT motif family protein
GEO sample: GSM1925163
Assay: DAP-seq on native, methylated leaf genomic DNA
Peaks: 263
Target rule: peak summit from 1,000 bp upstream to 200 bp downstream of the gene start

Genes with a peak near their start (144):
AT1G22470, AT1G11230, BGAL11, AT1G54220, AT4G40042, LQY1, AT5G01030, AT3G16580, AT1G05136, AT1G57590, PUB38, IDA, AT1G55840, G4, TOC120, CSLD5, POR C, AT3G50682, AT2G01023, AT1G77570, EMB2261, AT1G66250, NIMIN-2, AT1G12500, AT3G62260,
SAHH2, AT4G22580, AT2G44200, HOG1, NPX1, AT2G01020, AT3G15180, AT5G67488, AT1G23205, FAH1, AT5G59020, AT4G40070, AT4G36660, DRS1, AT1G14890, MGP1, AT3G50685, AK-HSDH I, AT2G09838, STP7, AT1G55630, AT4G02055, AT4G36945, TCP14, XTH21,
AT2G31945, AT2G33180, GSA2, cPT1, LGT9, AT5G63940, LSH2, ATPD, AT2G44198, AT4G14290, STOP1, ABCC6, AT2G01610, AT4G01180, ICK5, PP2CA, AT2G08986, AT1G61260, RID3, HVA22G, AT1G77560, AT1G53290, AT4G36648, AT5G27550, AT5G51300,
POK2, ASG5, AT2G31820, AT1G72200, AT2G46600, AT3G05545, ASN3, VAMP721, AT4G23770, AT3G41979, AT1G62370, BT4, AT2G01021, GRF11, AT2G22180, AT1G66245, AT1G54230, AT3G53950, RLM1, TIM44-1, SYP31, SK13, ATG8F, ARF11, AT2G35470,
hemf2, AT5G65300, PHT2;1, HMGB4, AT1G22190, AT1G34770, AT3G53990, MIR156h, AT1G80720, AT3G54500, BG1, AT1G30925, AT4G40065, CMPG2, AT1G77550, AT5G51570, AT5G15880, PRA1.G1, AT4G39930, MDAR1, HIS4, AT5G55840, PRF5, AT3G24030, AT3G57280,
MYB3R-4, HAI2, AT4G14300, AT4G40040, AT4G09649, CYCB1;4, AT2G36090, NTRC, GC1, ASG2, TOC1, CARAB-AK-LYS, AT5G54050, DAD1, AT2G15020, AT1G55265, AT2G14247, ABCG25, AT2G35480
